# hindbrain commissure

Organism: Danio rerio
Source: FishEnrichr library Phenotype GeneRIF Predicted zscore
Set type: genes predicted for the term from their co-expression with genes already linked to it

Genes (37):
- lmx1bb (LIM homeobox transcription factor 1, beta b)
- sst6.1 (somatostatin family member 6.1)
- nphs1 (NPHS1 adhesion molecule, nephrin)
- fgf1a (fibroblast growth factor 1a)
- abrab (actin binding Rho activating protein b)
- cdx1b (caudal type homeobox 1 b)
- mul2 (mitochondrial E3 ubiquitin protein ligase 2)
- egfra (epidermal growth factor receptor a (erythroblastic leukemia viral (v-erb-b) oncogene homolog, avian))
- tbx15 (T-box transcription factor 15)
- eno2 (enolase 2)
- diras1a (DIRAS family GTPase 1a)
- hsp90aa1.2 (heat shock protein 90 alpha family class A member 1, tandem duplicate 2)
- l1camb (L1 cell adhesion molecule, paralog b)
- gcgrb (glucagon receptor b)
- ntrk3a (neurotrophic tyrosine kinase, receptor, type 3a)
- cc2d2a (coiled-coil and C2 domain containing 2A)
- zdhhc16a (zDHHC palmitoyltransferase 16a)
- pdcd4b (programmed cell death 4b)
- fgfrl1b (fibroblast growth factor receptor like 1b)
- scube1 (signal peptide, CUB domain, EGF-like 1)
- p2rx3a (purinergic receptor P2X, ligand-gated ion channel, 3a)
- kcnip3b (potassium voltage-gated channel interacting protein 3b)
- ndr2 (nodal-related 2)
- avpr1ab (arginine vasopressin receptor 1Ab)
- id4 (inhibitor of DNA binding 4)
- gdnfa (glial cell derived neurotrophic factor a)
- pth4 (parathyroid hormone 4)
- smad7 (SMAD family member 7)
- mtf1 (metal-regulatory transcription factor 1)
- glra1 (glycine receptor, alpha 1)
- lef1 (lymphoid enhancer binding factor 1)
- ldb2a (LIM domain binding 2a)
- rxfp1 (relaxin family peptide receptor 1)
- fam49a
- hsp70.3 (heat shock cognate 70-kd protein, tandem duplicate 3)
- chd5 (chromodomain helicase DNA binding protein 5)
- draxina (dorsal inhibitory axon guidance protein a)
